# hindbrain neural tube

Organism: Danio rerio
Source: ZFIN single-gene phenotypes, by affected structure or process
Aspect: zebrafish anatomy

Portion of posterior neural tube that gives rise to the hindbrain.

Genes whose perturbation gives this phenotype (1):
- cdh2 (cadherin 2, type 1, N-cadherin (neuronal)): (increased distribution) TL + MO1-cdh2 ZDB-PUB-110325-3; (neuroepithelial cell morphology) cdh2<fr7/fr7> ZDB-PUB-020716-24

Identifier: ZFA:0007043
Parent terms: is a anatomical entity; is a portion of tissue; part of posterior neural tube
